Organism: Rattus norvegicus
Source: Gene Ontology annotations
Aspect: biological process
Evidence codes: IBA biological aspect of ancestor; IEA electronic annotation; IMP mutant phenotype; ISO sequence orthology; ISS sequence or structural similarity

Genes annotated directly (8):
- Bnip3 (BCL2 interacting protein 3): involved in, IBA; IEA; ISO
- Ccar2 (cell cycle and apoptosis regulator 2): involved in, IEA; ISO
- Dnm1l (dynamin 1-like): involved in, IMP PMID:17443673; IBA; IEA; ISO
- Fis1 (fission, mitochondrial 1): involved in, IMP PMID:18940801
- Nptx1 (neuronal pentraxin 1): involved in, IMP PMID:22279230
- Ppp2r2b (protein phosphatase 2, regulatory subunit B, beta): involved in, IMP PMID:18940801
- Prkn (parkin RBR E3 ubiquitin protein ligase): involved in, IMP PMID:28761318
- Vps35 (VPS35 retromer complex component): involved in, ISO

Genes annotated directly: involved in, ISS; ISO (4):
Atg3, Bax, Erbb4, Ptpmt1

GO term: mitochondrial fragmentation involved in apoptotic process
The change in the morphology of the mitochondria in an apoptotic cell from a highly branched network to a fragmented vesicular form.
Identifier: GO:0043653
Parent terms: is a apoptotic mitochondrial changes
